# ZNF732 (zinc finger protein 732)

Organism: Homo sapiens
Source: ChEA3 tissue library, osteoblast
Content: genes co-expressed with the factor in samples of this tissue

Co-expressed genes (300):
PRIM1, RIBC2, DTL, MPDU1, KIF24, C1QTNF2, ST3GAL3, ERCC6L, NRM, FIRRM, TRPM2, MTFR2, ZNF492, SLC25A11, RAD54B, MCM5, CPSF3, MRTO4, GINS2, MLH1, POLE2, RAD51, HROB, IFRD2, PRIM2,
RP3-461F17.3, CDC6, EXO1, MCM2, GPN1, JPT2, CEP72, NUP88, DHFRP1, RAN, NXT2, NUBP1, APEX2, MRPL17, MED27, HASPIN, RUVBL2, METTL1, ADORA2B, ACTL6A, RFC3, PPP1CA, SERPINA1, CENPO, TFB1M,
FIBP, ARSI, RRM1, ITPRIPL1, TMEM223, EEF1AKMT1, SNRNP40, WRAP53, NR2C2AP, TRIP13, SNRPA, SORD2P, PRPF4, HPDL, POLE3, ENO1, EIF4A1, FANCB, LIN9, PINX1, SUV39H1, POLR2C, NCAPH2, BYSL, TADA2A,
CCDC77, DSN1, CCDC86, CDC45, EIF3I, UGT3A2, NXT1, GSTCD, WDR76, POLA1, NUDCD1, GEMIN4, WDR54, DARS2, MTHFD1, MACROH2A2, SKA3, MRPL37, ORC1, TWF2, HADH, IMMT, DLST, CAMK2N2, CLPB,
PSMD13, CLN6, MCM3, CLIC1, EIF2B3, TCF19, CDK4, DERL3, CCT5, THOP1, PA2G4, PES1, SAAL1, FKBPL, TIMM22, RMI2, NCAPD3, HMBS, RNASEH2A, ADISSP, PDSS1, FAM187A, DHRS13, TAGLN2, TOE1,
BCKDHA, GINS3, POLA2, PPAT, PCNA, AK2, TTI1, RFC5, GINS4, MT1A, RBKS, POLD2, MCM10, HSPBP1, RRM2, COPZ1, GPR3, VDAC2, SLF1, CDCA7, UNG, TOP3A, MRPL24, WDR46, TDP1,
NLE1, GSTO1, MRM3, POLD1, POC1A, TUBB4B, COPS3, RPA1, KCTD14, FN3KRP, MCRS1, CYB5B, NIP7, FANCG, CDCA4, VMA12, PPIL1, RPUSD2, MTCH2, ASF1B, PRPS2, RFC2, TACO1, EMG1, CDT1,
EBP, OR2B6, EIF4A3, RPA2, ARMC6, MRPL58, TRAP1, NCAPH, NELFE, RAE1, POLD3, SPINT1, ADSL, TEX10, TOMM22, GRWD1, RUMY4, MELK, MYG1, PLEK2, RRP36, GALE, TMEM101, UMPS, NOL11,
HAUS2, SF3A3, PRMT1, CCT7, ALG10, UTP4, KHK, EIF2B2, TTI2, SMPDL3B, SLBP, CLP1, RRP9, NIF3L1, SNX17, PUF60, CSTF1, MCM7, DCPS, CSE1L, PHB2, ISOC1, TIMM23, CCDC134, KLRC2,
FARSA, ACOT4, CCDC138, INTS14, ECHS1, ACD, IMP3, HAUS8, RAD18, TK1, SHPK, DCTPP1, POLR2D, XRCC5, PIGU, IL1A, TUFM, BZW2, RASSF10, GAPDH, VPS72, STN1, THAP10, SLC25A5, SCO2,
CAMK4, FASTKD3, KDM4D, UBE2C, FAF1, PADI3, HMMR, SAP30BP, SGF29, SMYD5, CIDEA, DDX39A, UBE2N, UQCRC1, CCNE2, POLR3C, ORC3, MCM6, NUP155, DERA, PMM1, ATP5F1B, LSM2, CNRIP1, TRMT6,
DIABLO, EEFSEC, MRPS2, NSDHL, CWF19L1, SNRPB, SHMT1, TRAIP, GRK6, FASTKD4, NUP93, CCT2, GFRA3, EXOSC2, RPS6KA1, SAE1, POLR1E, EFTUD2, PSME3IP1, TMEM201, CYC1, DDX56, CSTF2, UBD, C5orf34
